Organism: Mus musculus
Source: MSigDB 2026.2.Mm, Mammalian Phenotype Ontology

Members (32):
Gm41261, Taok2, Ccl2, Crhr1, Cacna1b, Eps8, Prkcg, Ccr5, Grin1, Gnas, Slc18a2, Unc79, Gpr26, Slc29a1, Alk, Pomc, Npy2r, Drd3, Drd2, Slc6a1, Ccr2, Mpdz, Ccl3, Faah, Nos1,
Gria3, Grm5, Aldh2, Npy1r, Gabrb1, Ppp1r1b, Trpv1

Gene list: MP_ABNORMAL_ALCOHOL_CONSUMPTION
aberrant behavioral-related or physiological-related intake of alcohol into the body
Exact source: MP:0001425
